Organism: Homo sapiens
Source: Harmonizome dataset GWASdb SNP-Disease Associations
Set type: disease
Association: gene-disease associations by manual GWAS curation
Measurement: genetic association by data aggregation from genome-wide association and other genetic association studies

Genes (24):
- WDR70 (WD repeat domain 70)
- LOC100506272
- HPCAL1 (hippocalcin like 1)
- LY86-AS1 (LY86 antisense RNA 1)
- ADAMTS13 (ADAM metallopeptidase with thrombospondin type 1 motif 13)
- TMEM117 (transmembrane protein 117)
- MAMDC2 (MAM domain containing 2)
- ITPK1 (inositol-tetrakisphosphate 1-kinase)
- LMF1 (lipase maturation factor 1)
- PCBP3 (poly(rC) binding protein 3)
- ADAMTS17 (ADAM metallopeptidase with thrombospondin type 1 motif 17)
- PLEKHG1 (pleckstrin homology and RhoGEF domain containing G1)
- VWC2L (von Willebrand factor C domain containing 2 like)
- STAM (signal transducing adaptor molecule)
- NLRP5 (NLR family pyrin domain containing 5)
- PSORS1C1 (psoriasis susceptibility 1 candidate 1)
- ADD3 (adducin 3)
- TDRD5 (tudor domain containing 5)
- AK8 (adenylate kinase 8)
- SLC39A11 (solute carrier family 39 member 11)
- PRKCA (protein kinase C alpha)
- PRKCE (protein kinase C epsilon)
- RORA (RAR related orphan receptor A)
- SLCO3A1 (solute carrier organic anion transporter family member 3A1)

Gene list: cholestasis
Link: http://jjwanglab.org/gwasdb/gwasdb2/gwasdb2/go_trait/DOID:13580
